GO term: sperm plasma membrane
Species: Macaca mulatta
Database: Gene Ontology annotations
Description: A plasma membrane that is part of a sperm cell.
Identifier: GO:0097524
Parent terms: is a plasma membrane
Child terms with annotated genes: sperm head plasma membrane (13)
Aspect: cellular component
Evidence codes: IBA biological aspect of ancestor; IEA electronic annotation

Genes annotated directly (4):
- TMEM95 (transmembrane protein 95): located in, IEA
- LYZL6 (lysozyme like 6): located in, IEA
- ABHD2 (abhydrolase domain containing 2, acylglycerol lipase): is active in, IBA | located in, IEA
- CCR6 (C-C motif chemokine receptor 6): located in, IEA

Further genes annotated to more specific terms (13):
ADAM20, LOC713632, RHO, OPN4, LOC114679594, LOC709999, ADAM1, ADAM29, ADAM21, ADAM30, A0A5F7ZIX6, A0A1D5QP04, LOC713573
